Organism: Arabidopsis thaliana
Source: Gene Ontology annotations
Aspect: biological process
Evidence codes: IBA biological aspect of ancestor

Genes annotated directly (2):
- LPLAT1 (MBOAT (membrane bound O-acyl transferase) family protein): involved in, IBA
- LPLAT2 (MBOAT (membrane bound O-acyl transferase) family protein): involved in, IBA

Further genes annotated to more specific terms (86):
- 5PTASE11 (inositol polyphosphate 5-phosphatase 11)
- 5PTase12 (Endonuclease/exonuclease/phosphatase family protein)
- 5PTASE13 (Endonuclease/exonuclease/phosphatase family protein)
- 5PTase14 (endonuclease/exonuclease/phosphatase family protein)
- ABCD1 (peroxisomal ABC transporter 1)
- ACX1 (acyl-CoA oxidase 1)
- ACX2 (acyl-CoA oxidase 2)
- ACX3 (acyl-CoA oxidase 3)
- ACX4 (acyl-CoA oxidase 4)
- ACX5 (acyl-CoA oxidase 5)
- ACX6 (acyl-CoA oxidase 6)
- AIM1 (Enoyl-CoA hydratase/isomerase family)
- AT1G17340 (Phosphoinositide phosphatase family protein)
- AT1G71710 (DNAse I-like superfamily protein)
- AT2G01900 (DNAse I-like superfamily protein)
- AT2G37440 (DNAse I-like superfamily protein)
- AT3G06690 (putative acyl-coenzyme A oxidase)
- AT3G14205 (Phosphoinositide phosphatase family protein)
- AT3G43220 (Phosphoinositide phosphatase family protein)
- AT3G58830 (haloacid dehalogenase (HAD) superfamily protein)
- AT3G63240 (DNAse I-like superfamily protein)
- AT4G16800 (ATP-dependent caseinolytic (Clp) protease/crotonase family protein)
- AT5G04980 (DNAse I-like superfamily protein)
- AT5G17380 (Thiamine pyrophosphate dependent pyruvate decarboxylase family protein)
- AT5G20840 (Phosphoinositide phosphatase family protein)
- ATSAC1 (Phosphoinositide phosphatase family protein)
- ATSAC1B (Phosphoinositide phosphatase family protein)
- BST1 (DNAse I-like superfamily protein)
- CHY1 (beta-hydroxyisobutyryl-CoA hydrolase 1)
- CVL1 (CVP2 like 1)
- CVP2 (DNAse I-like superfamily protein)
- CYP703A2 (cytochrome P450, family 703, subfamily A, polypeptide 2)
- CYP77A4 (cytochrome P450, family 77, subfamily A, polypeptide 4)
- DCI1 (delta(3,5),delta(2,4)-dienoyl-CoA isomerase 1)
- DOX1 (Peroxidase superfamily protein)
- ECH2 (enoyl-CoA hydratase 2)
- ECHIA (enoyl-CoA hydratase/isomerase A)
- ECI1 (delta(3), delta(2)-enoyl CoA isomerase 1)
- ETFALPHA (electron transfer flavoprotein alpha)
- ETFBETA (electron transfer flavoprotein beta)
- FRA3 (Endonuclease/exonuclease/phosphatase family protein)
- HCD1 (3-hydroxyacyl-CoA dehydratase 1)
- HL (HAL2-like protein)
- HTH (Glucose-methanol-choline (GMC) oxidoreductase family protein)
- IBR10 (indole-3-butyric acid response 10)
- IBR3 (acyl-CoA dehydrogenase-like protein)
- IMPL1 (myo-inositol monophosphatase like 1)
- IP5PI (inositol polyphosphate 5-phosphatase I)
- IP5PII (myo-inositol polyphosphate 5-phosphatase 2)
- KAT5 (peroxisomal 3-keto-acyl-CoA thiolase 2)
- LOX1 (lipoxygenase 1)
- LOX2 (lipoxygenase 2)
- LOX3 (lipoxygenase 3)
- LOX4 (PLAT/LH2 domain-containing lipoxygenase family protein)
- LOX5 (PLAT/LH2 domain-containing lipoxygenase family protein)
- LOX6 (PLAT/LH2 domain-containing lipoxygenase family protein)
- LPP2
- LPP3
- LPP4 (Phosphatidic acid phosphatase (PAP2) family protein)
- LPPbeta (Phosphatidic acid phosphatase (PAP2) family protein)
- MFP2 (multifunctional protein 2)
- MTM1
- MTM2 (Myotubularin-like phosphatases II superfamily)
- PAP1
- PEN2
- PEX1 (peroxisome 1)
- PEX10 (peroxin 10)
- PEX12 (peroxin-12)
- PEX13 (peroxin 13)
- PEX4 (peroxin4)
- PEX6 (peroxin 6)
- PKT3 (peroxisomal 3-ketoacyl-CoA thiolase 3)
- PKT4 (peroxisomal 3-ketoacyl-CoA thiolase 4)
- PNC1 (peroxisomal adenine nucleotide carrier 1)
- PNC2 (peroxisomal adenine nucleotide carrier 2)
- PTEN1 (Calcium/lipid-binding (CaLB) phosphatase)
- RHD4 (Phosphoinositide phosphatase family protein)
- SAC8 (SAC domain-containing protein 8)
- SCP2 (sterol carrier protein 2)
- SMO1-1 (sterol-4alpha-methyl oxidase 1-1)
- SMO1-2 (sterol C4-methyl oxidase 1-2)
- SMO2-1 (sterol 4-alpha-methyl-oxidase 2-1)
- SMO2-2 (sterol 4-alpha-methyl-oxidase 2-2)
- SPP1
- TED3 (Pex2/Pex12 N-terminal domain-containing protein / zinc finger (C3HC4-type RING finger) family protein)
- VTC4 (Inositol monophosphatase family protein)

GO term: lipid modification
The covalent alteration of one or more fatty acids in a lipid, resulting in a change in the properties of the lipid.
Identifier: GO:0030258
Parent terms: is a lipid metabolic process
Child terms with annotated genes: lipid hydroxylation (1); lipid oxidation (48); phospholipid dephosphorylation (37)
